# GO0032205 negative regulation of telomere maintenance

Organism: Homo sapiens
Source: miEAA, miRWalk GO mature

microRNAs (13):
hsa-let-7b-5p, hsa-miR-100-5p, hsa-miR-124-3p, hsa-miR-15b-5p, hsa-miR-16-5p, hsa-miR-192-5p, hsa-miR-26b-5p, hsa-miR-27a-3p, hsa-miR-296-3p, hsa-miR-590-3p, hsa-miR-766-3p, hsa-miR-92a-3p, hsa-miR-96-5p
